Disease: Peripheral Nervous System Diseases
Species: Homo sapiens
Database: DisGeNET, all sources
UMLS: C4721453
Class: Disease or Syndrome

Score 0.3 or more (54):
- GJB3 (gap junction protein beta 3)
- PMP22 (peripheral myelin protein 22)
- CTLA4 (cytotoxic T-lymphocyte associated protein 4)
- MYOT (myotilin)
- LYST (lysosomal trafficking regulator)
- ERCC1 (ERCC excision repair 1, endonuclease non-catalytic subunit)
- ERCC3 (ERCC excision repair 3, TFIIH core complex helicase subunit)
- ERCC4 (ERCC excision repair 4, endonuclease catalytic subunit)
- NGF (nerve growth factor)
- ABCB1 (ATP binding cassette subfamily B member 1)
- SLC12A6 (solute carrier family 12 member 6)
- IL6 (interleukin 6)
- CYP2C8 (cytochrome P450 family 2 subfamily C member 8)
- GFAP (glial fibrillary acidic protein)
- IGF1 (insulin like growth factor 1)
- CSF3 (colony stimulating factor 3)
- DYNC1I1 (dynein cytoplasmic 1 intermediate chain 1)
- GSTP1 (glutathione S-transferase pi 1)
- MYO5A (myosin VA)
- PSMB1 (proteasome 20S subunit beta 1)
- TCF4 (transcription factor 4)
- RHOBTB2 (Rho related BTB domain containing 2)
- SOX8 (SRY-box transcription factor 8)
- CPT1C (carnitine palmitoyltransferase 1C)
- GJE1 (gap junction protein epsilon 1)
- ABCA1 (ATP binding cassette subfamily A member 1)
- ALOX12 (arachidonate 12-lipoxygenase, 12S type)
- ATF3 (activating transcription factor 3)
- CACNA1B (calcium voltage-gated channel subunit alpha1 B)
- CASP9 (caspase 9)
- CDKN2A (cyclin dependent kinase inhibitor 2A)
- DAPK1 (death associated protein kinase 1)
- DPYD (dihydropyrimidine dehydrogenase)
- GLI1 (GLI family zinc finger 1)
- ICAM1 (intercellular adhesion molecule 1)
- IGF1R (insulin like growth factor 1 receptor)
- JUN (Jun proto-oncogene, AP-1 transcription factor subunit)
- MBL2 (mannose binding lectin 2)
- MKI67 (marker of proliferation Ki-67)
- MMP3 (matrix metallopeptidase 3)
- ABCC1 (ATP binding cassette subfamily C member 1 (ABCC1 blood group))
- NEFH (neurofilament heavy chain)
- NPY (neuropeptide Y)
- SERPINB2 (serpin family B member 2)
- PPARD (peroxisome proliferator activated receptor delta)
- PRKCE (protein kinase C epsilon)
- SOD2 (superoxide dismutase 2)
- AURKA (aurora kinase A)
- UCHL1 (ubiquitin C-terminal hydrolase L1)
- XK (X-linked Kx blood group antigen, Kell and VPS13A binding protein)
- GAN (gigaxonin)
- TNFRSF10A (TNF receptor superfamily member 10a)
- CACNA1H (calcium voltage-gated channel subunit alpha1 H)
- PNPLA6 (patatin like domain 6, lysophospholipase)

Score 0.1 to 0.3 (172):
GJB1, MPZ, TTR, HSPB1, EGR2, GARS1, PRPS1, KIF1B, GDAP1, APTX, HFE, ATXN3, PMM2, MYH14, AARS1, HADHA, INS, MAG, MT-ATP6, MT-CYB, MT-ND2, MT-ND5, MYD88, OPA1, SCN9A,
SOX10, SURF1, XPA, HSPB3, SCO2, TFG, SEPTIN9, RAB3GAP1, MFF, WNK1, SPG11, AGXT, AR, ATP5F1E, KIF1A, CA2, CAPN1, CAV1, CD28, AP1S1, COX15, CPOX, CYP27A1, DDB2, ECHS1,
ERCC2, ERCC5, ERCC6, FOS, GCK, GCLC, GNGT1, GTF2E2, HADHB, HADH, HK1, HLA-DRB1, INSR, PDX1, KCNJ11, MARS1, KMT2A, MT-CO1, MT-CO3, MT-ND1, MT-ND4, MT-ND4L, MT-ND6, MT-TK, NAGA,
NDUFA2, COXFA4, NDUFA9, NDUFA10, NDUFB8, NDUFS1, NDUFS2, NDUFS3, NDUFV1, NDUFS4, NDUFS8, NDUFV2, NF2, NOTCH2, PDE4D, PDHA1, PEX7, PHYH, PPARG, PPOX, PRKAR1A, DNAJC3, PEX5, RAD21, ATXN8OS,
SCN10A, SCP2, SDHA, SMPD1, ABCC8, TNFRSF1B, TPI1, WAS, WIPF1, WFS1, XPC, RNF113A, SMC1A, SUCLA2, SGPL1, SMC3, SNAP29, AP5Z1, AGPAT2, KIF1C, LDB3, SCN11A, PNKP, RAB18, VPS13A,
PDSS1, AMACR, RAB3GAP2, TXN2, NIPBL, NDUFAF3, BSCL2, OSTM1, NDUFA13, TACO1, TIMMDC1, LIPT1, ZFR, INPP5K, ADA2, RETREG1, SETD5, ACER3, SLC30A10, FOXRED1, IARS2, HDAC8, NDUFA12, BTNL2, TBC1D24,
SLC5A7, SIL1, NDUFAF5, FA2H, HSD3B7, SLC19A3, PHF6, NDUFAF2, SLC46A1, SLC52A3, MTFMT, TBC1D20, MPLKIP, NDUFAF6, TTBK2, TMPRSS6, CAVIN1, NDUFS7, GTF2H5, CISD2, ATXN8, PET100

Score below 0.1, mostly text-mined (323):
MFN2, TNF, AIFM1, HDAC6, DNM2, CEP72, TRPV4, BDNF, HMGB1, LY6E, MTM1, NEFL, NFE2L2, PRNP, ATXN2, TRPV1, RNMT, FIG4, SPTLC1, SARM1, SACS, APOE, CYP3A5, EGFR, FXN,
GABPA, GPT, HARS1, PLP1, POLG, VEGFA, YARS1, MTMR2, SIGMAR1, HSPB8, SBF2, ACTG1, AFP, AKR1B1, AIRE, CAV3, MAPK14, CSF2, ACE, TYMP, GFER, NRG1, HINT1, IFNG, IGFALS,
IL10, ITIH4, KIF5A, LAMC2, LMNA, MMP9, MPV17, NGFR, NOS1, PIK3CA, PIK3CB, PIK3CD, PIK3CG, PMP2, PRKCA, PRKCB, MAPK1, REN, S100B, ST3GAL4, SLC22A4, SOD1, ZBTB17, RAB7A, KMT2D,
CNTNAP1, TRPA1, LITAF, ARHGEF10, NAMPT, AKR1A1, NDRG1, SETX, NFASC, PRX, REEP1, SH3TC2, PRRT2, FGD4, SERPINA3, ACTB, ACTG2, AGRP, ALB, ABCD1, ALOX15, ANK1, FAS, ARSA, BBS2,
BCHE, BMP7, CAPG, CCNH, CD1D, MS4A1, CD86, TNFRSF8, CD59, LTB4R, CMTX3, CNR2, CNTF, CRK, CRP, CSF1R, CST3, CCN2, CTNNB1, CTSS, CX3CR1, CYP3A4, CYP17A1, DAG1, DDIT3,
DES, DLG4, EGF, EMP1, CTTN, ENO2, EPHB2, EPO, F2RL1, FAAH, PTK2B, FGF14, FMR1, FOLR1, GAP43, GAS1, GCG, GDNF, GFRA1, GHSR, GLA, GLP1R, PRLHR, GPX1, GRIN1,
CXCL1, GSK3B, GSTT1, HGF, HMBS, HSPB2, IFRD1, IGHMBP2, IL1B, IL1RN, IL2, IL4, IL6ST, CXCL8, CXCR1, CXCR2, KARS1, KDR, LAMA2, LDLR, LEP, LIF, LRP1, LYZ, SMAD3,
MAP1B, MAP4, MAP6, MAPT, MPO, MTHFR, MTR, NAB1, NAB2, NAIP, NCAM1, GNE, NOS2, NOTCH1, NTRK1, P2RX3, PRKN, PCBP1, PDK3, SERPINF1, PGR, ABCB4, PRPH, PRTN3, PTEN,
PTK2, PTPN13, PXMP2, RARRES2, RET, RIEG2, SBF1, ATXN1, ATXN7, SCN2A, SCN4A, CCL2, CCL4, SLC22A5, FSCN1, SOX4, SPAST, SPR, STK11, TACR1, TCN2, TGFB1, THAS, THBD, TP53,
TYMS, VCP, AIMP2, CUL4B, ELP1, CST7, RAB11A, NR1I2, EIF2B5, ARTN, GRAP2, FHL5, SPTLC2, MAD2L1BP, ABCG1, LRIG2, DCLRE1A, TSFM, LRPPRC, TUBB3, SEMA4D, FBLN5, AHSA1, AVIL, RAI1,
HPSE, IMMT, ACOT7, CHSY1, RPIA, NMNAT2, MCF2L2, AGTPBP1, TRIM2, NEDD4L, HARS2, BACE1, FBXO7, PART1, RNF19A, POLDIP2, KIFBP, FGF21, DCPS, DBNL, CD274, ICOS, DHH, ATL1, CRBN,
PTRH2, TREM2, KRT20, ANO10, SLC47A1, MEG3, NLRP2, SEPTIN3, POLE4, PNPLA2, SLURP1, SCYL1, SLC12A5, EP400, POLD4, VSIR, INF2, EBF2, PINK1, STEAP4, EHMT1, NAA50, TUBB1, DGAT2, SLC25A46,
MTRFR, SCA18, CYP2U1, NIPA1, TCHHL1, SLCO6A1, NRG4, EPGN, COPD, LAMA1, GLDN, ACTBL2, GSTK1, MIR146A, MIR29A, POTEKP, MIR381, POTEM, D2HGDH, SPG36, ZGLP1, C20orf181, H3P5
